Regulator: RAD51 (RAD51 recombinase)
Organism: Homo sapiens
Source: RegNetwork

Targets (30):
ABL1, ATM, ATRX, BCCIP, BLM, BRCA1, BRCA2, CASP3, CASP7, CHD3, CHEK1, DMC1, DNAJA3, ERCC2, FANCD2, HID1, IRS1, RAD51, RAD51AP1, RAD51AP2, RAD51C, RAD52, RAD54B, RAD54L, RPA1,
SP1, SUMO1, TP53, UBE2I, VIM
